# membrane curvature sensor activity

Organism: Saccharomyces cerevisiae S288C
Source: Gene Ontology annotations
Aspect: molecular function
Evidence codes: IDA direct assay

Preferential binding of proteins on curved membranes. The binding to curved membranes by insertion (aka wedging) to curved membranes is mediated by both the hydrophobic and hydrophilic faces of the helix of membrane curvature sensing (MCS) proteins.

Genes annotated directly (1):
- CDC12 (septin CDC12): enables, IDA PMID:30659102

Identifier: GO:0140090
Parent terms: is a molecular sensor activity
